Organism: Homo sapiens
Source: DGIdb

Targets (4):
- DRD4 (dopamine receptor D4): agonist; ChEMBL
- DRD2 (dopamine receptor D2): agonist; ChEMBL
- HTR1A (5-hydroxytryptamine receptor 1A): agonist; ChEMBL
- DRD3 (dopamine receptor D3): agonist; ChEMBL

Compound: SARIZOTAN HYDROCHLORIDE
